Disease: Actinic Cheilitis
Species: Homo sapiens
Database: Rat Genome Database disease ontology annotations
Identifier: DOID:9001995
Synonyms: Actinic cheilosis
Parent terms: is a cheilitis
Evidence codes: IEP expression pattern

Genes annotated directly (1):
- IL10 (interleukin 10): IEP PMID:26723902
